Decreased fertility
Homo sapiens, Human Phenotype Ontology gene annotations

Identifier: HP:0000144
Synonyms: Abnormal fertility
Parent terms: is a Abnormality of reproductive system physiology
Child terms with annotated genes: Infertility (351); Decreased fertility in females (116); Decreased fertility in males (251)
Further genes annotated only to more specific terms: 346

Genes with this phenotype in their diseases (62):
- ANOS1 (anosmin 1): Kallmann syndrome (ORPHA:478, very frequent)
- APC2 (APC regulator of Wnt signaling pathway 2): Sotos syndrome (ORPHA:821, very rare)
- AR (androgen receptor): Kennedy disease (ORPHA:481, very frequent); Kennedy disease (OMIM:313200)
- BMP15 (bone morphogenetic protein 15): 46,XX gonadal dysgenesis (ORPHA:243, very frequent)
- BNC1 (basonuclin zinc finger protein 1): 46,XX gonadal dysgenesis (ORPHA:243, very frequent)
- BRAF (B-Raf proto-oncogene, serine/threonine kinase): Noonan syndrome with multiple lentigines (ORPHA:500, frequent)
- BSCL2 (BSCL2 lipid droplet biogenesis associated, seipin): congenital generalized lipodystrophy type 2 (OMIM:269700)
- CCDC141 (coiled-coil domain containing 141): Kallmann syndrome (ORPHA:478, very frequent)
- CCDC8 (coiled-coil domain containing 8 subunit of 3M complex): 3M syndrome (ORPHA:2616, occasional)
- CHD7 (chromodomain helicase DNA binding protein 7): Kallmann syndrome (ORPHA:478, very frequent)
- CHRM3 (cholinergic receptor muscarinic 3): Prune belly syndrome (ORPHA:2970, very frequent)
- CUL7 (cullin 7): 3M syndrome (ORPHA:2616, occasional)
- CYB5A (cytochrome b5 type A): 46,XY difference of sex development due to isolated 17,20-lyase deficiency (ORPHA:90796, very frequent)
- CYP11A1 (cytochrome P450 family 11 subfamily A member 1): 46,XY difference of sex development-adrenal insufficiency due to CYP11A1 deficiency (ORPHA:168558, very frequent); Inherited isolated adrenal insufficiency due to partial CYP11A1 deficiency (ORPHA:289548, very frequent)
- CYP17A1 (cytochrome P450 family 17 subfamily A member 1): 46,XY difference of sex development due to isolated 17,20-lyase deficiency (ORPHA:90796, very frequent); Congenital adrenal hyperplasia due to 17-alpha-hydroxylase deficiency (ORPHA:90793, frequent)
- DCC (DCC netrin 1 receptor): Kallmann syndrome (ORPHA:478, very frequent)
- DHX37 (DEAH-box helicase 37): Testicular regression syndrome (ORPHA:983, very frequent)
- DUSP6 (dual specificity phosphatase 6): Kallmann syndrome (ORPHA:478, very frequent)
- EMX2 (empty spiracles homeobox 2): Kallmann syndrome (ORPHA:478, very frequent)
- FEZF1 (FEZ family zinc finger 1): Kallmann syndrome (ORPHA:478, very frequent)
- FGF17 (fibroblast growth factor 17): Kallmann syndrome (ORPHA:478, very frequent)
- FGF8 (fibroblast growth factor 8): Kallmann syndrome (ORPHA:478, very frequent)
- FGFR1 (fibroblast growth factor receptor 1): Kallmann syndrome (ORPHA:478, very frequent)
- FIGLA (folliculogenesis specific bHLH transcription factor): 46,XX gonadal dysgenesis (ORPHA:243, very frequent)
- FLRT3 (fibronectin leucine rich transmembrane protein 3): Kallmann syndrome (ORPHA:478, very frequent)
- FOXL2 (forkhead box L2): Blepharophimosis-ptosis-epicanthus inversus syndrome plus (ORPHA:572333, occasional)
- FSHR (follicle stimulating hormone receptor): 46,XX gonadal dysgenesis (ORPHA:243, very frequent)
- GNAS (GNAS complex locus): McCune-Albright syndrome (ORPHA:562, occasional)
- HESX1 (HESX homeobox 1): Kallmann syndrome (ORPHA:478, very frequent)
- HS6ST1 (heparan sulfate 6-O-sulfotransferase 1): Kallmann syndrome (ORPHA:478, very frequent)
- IL17RD (interleukin 17 receptor D): Kallmann syndrome (ORPHA:478, very frequent)
- LMNA (lamin A/C): Atypical Werner syndrome (ORPHA:79474, very frequent)
- MPLKIP (M-phase specific PLK1 interacting protein): trichothiodystrophy 4, nonphotosensitive (OMIM:234050)
- MRPS22 (mitochondrial ribosomal protein S22): 46,XX gonadal dysgenesis (ORPHA:243, very frequent)
- MSH4 (mutS homolog 4): 46,XX gonadal dysgenesis (ORPHA:243, very frequent)
- NDNF (neuron derived neurotrophic factor): Kallmann syndrome (ORPHA:478, very frequent)
- NR5A1 (nuclear receptor subfamily 5 group A member 1): 46,XX ovotesticular difference of sex development (ORPHA:2138, very frequent); 46,XX gonadal dysgenesis (ORPHA:243, very frequent)
- NSD1 (nuclear receptor binding SET domain protein 1): Sotos syndrome (ORPHA:821, very rare)
- NUP107 (nucleoporin 107): 46,XX gonadal dysgenesis (ORPHA:243, very frequent)
- OBSL1 (obscurin like cytoskeletal adaptor 1): 3M syndrome (ORPHA:2616, occasional)
- PNPLA6 (patatin like domain 6, lysophospholipase): Cerebellar ataxia-hypogonadism syndrome (ORPHA:1173, very frequent)
- POLR3H (RNA polymerase III subunit H): 46,XX gonadal dysgenesis (ORPHA:243, very frequent)
- POR (cytochrome p450 oxidoreductase): Congenital adrenal hyperplasia due to cytochrome P450 oxidoreductase deficiency (ORPHA:95699, frequent)
- PROK2 (prokineticin 2): Kallmann syndrome (ORPHA:478, very frequent)
- PROKR2 (prokineticin receptor 2): Kallmann syndrome (ORPHA:478, very frequent)
- PSMC3IP (PSMC3 interacting protein): 46,XX gonadal dysgenesis (ORPHA:243, very frequent)
- PTPN11 (protein tyrosine phosphatase non-receptor type 11): Noonan syndrome with multiple lentigines (ORPHA:500, frequent)
- RAF1 (Raf-1 proto-oncogene, serine/threonine kinase): Noonan syndrome with multiple lentigines (ORPHA:500, frequent)
- RNF216 (ring finger protein 216): Cerebellar ataxia-hypogonadism syndrome (ORPHA:1173, very frequent)
- SEMA3A (semaphorin 3A): Kallmann syndrome (ORPHA:478, very frequent)
- SLC34A2 (solute carrier family 34 member 2): Pulmonary alveolar microlithiasis (ORPHA:60025, very rare)
- SOX10 (SRY-box transcription factor 10): Kallmann syndrome (ORPHA:478, very frequent)
- SOX9 (SRY-box transcription factor 9): 46,XX ovotesticular difference of sex development (ORPHA:2138, very frequent)
- SPIDR (scaffold protein involved in DNA repair): 46,XX gonadal dysgenesis (ORPHA:243, very frequent)
- SPRY4 (sprouty RTK signaling antagonist 4): Kallmann syndrome (ORPHA:478, very frequent)
- SRD5A2 (steroid 5 alpha-reductase 2): 46,XY difference of sex development due to 5-alpha-reductase 2 deficiency (ORPHA:753, very frequent)
- SRY (sex determining region Y): 46,XX ovotesticular difference of sex development (ORPHA:2138, very frequent)
- TACR3 (tachykinin receptor 3): Kallmann syndrome (ORPHA:478, very frequent)
- TBX3 (T-box transcription factor 3): Ulnar-mammary syndrome (ORPHA:3138, frequent)
- WDR11 (WD repeat domain 11): Kallmann syndrome (ORPHA:478, very frequent)
- WRN (WRN RecQ like helicase): Werner syndrome (ORPHA:902, frequent)
- ZSWIM7 (zinc finger SWIM-type containing 7): 46,XX gonadal dysgenesis (ORPHA:243, very frequent)

Genes in whose patients this phenotype was looked for and not seen (1):
- ODAD1 : primary ciliary dyskinesia 20 (OMIM:615067, 0/7)
